naltrexone
Homo sapiens, DSigDB

Evidence: text mining of abstracts

Genes named with it (11):
- ALB (albumin): PMID 23036218, 23619030, 25057957, 23402082, 25034299
- ALDH1B1 (aldehyde dehydrogenase 1 family member B1): PMID 22903349, 22574676, 22640768, 24501814, 21900886, 20184550
- DDR2 (discoidin domain receptor tyrosine kinase 2): PMID 24001296, 22426027, 21683049, 24214100, 20415827, 24726844
- HTT (huntingtin): PMID 22810115, 23739600, 24220019, 22587755, 22587755, 22640768
- OPRD1 (opioid receptor delta 1): PMID 23077646, 23721804, 22018601, 19965959, 20940013, 20940013
- OPRK1 (opioid receptor kappa 1): PMID 20005975, 22771010, 21117244, 24144240, 24844744, 24126432
- OPRM1 (opioid receptor mu 1): PMID 21734650, 24661324, 21946895, 22429255, 22515274, 19748082
- POMC (proopiomelanocortin): PMID 22384673, 23346966, 23924756, 24936803, 19837518, 20232494
- SLC6A3 (solute carrier family 6 member 3): PMID 22551036, 23032071, 23032071, 20232494, 22056608, 24421289
- TLR4 (toll like receptor 4): PMID 23546884, 23062774, 23062774, 22240038, 22709825
- TNF (tumor necrosis factor): PMID 22936083, 21291870, 20943056, 20943056, 23805859, 22709825
